# Autosomal recessive proximal renal tubular acidosis ORPHA:93607

Organism: Homo sapiens
Source: Enrichr library Orphanet Augmented 2021
Set type: genes associated with a disease
Resource: http://www.orphadata.org/

Genes (101):
GLIS3, FBXL7, FAM107A, SPARCL1, CNTN3, PLSCR4, PAMR1, PDGFRA, ABCA8, ID4, SERP2, MAP6, NECTIN3, SLC1A1, FAM171A1, SSTR1, GPRC5B, OPCML, C1orf21, ATP9A, TRIM2, RGS7BP, KALRN, FIBIN, PRKD1,
GUCY1A2, MYLK, AMOT, FAM13A, TMEM47, MAPK10, SORBS2, STEAP2, SGCD, CSRNP3, CHL1, MICU3, HYDIN2, SEMA6D, DAB1, CRYAB, RGN, SPON1, SEMA5A, CACNA1C, GRIA3, PPFIA2, CDR1, PDE1C, STXBP6,
NTRK2, RARB, NLGN1, PDZRN3, TUB, PLPPR4, CAPN5, PTPRD, FAM149A, MAP9, KCND3, PPARGC1A, NME5, ASXL3, DIP2C, PTPRM, AGT, PGAP4, CPE, NFASC, LMOD1, SGCB, SLC22A17, PRICKLE2, EDIL3,
AQP1, ADH1C, IGFBP5, FGF1, RNF180, AQP4, DKK3, SLC4A4, ARHGAP20, FGF14, TMEM178A, SLC6A1, RCAN2, DAAM2, NR3C2, PRUNE2, PTN, DDAH1, CADPS2, GUCY1B1, RANBP3L, PDE1A, NEO1, PARD3B, FAM13C,
PRKG1
